Organism: Homo sapiens
Source: Enrichr library Rummagene signatures
Set type: gene sets mined from supplementary tables of open-access papers
Resource: https://rummagene.com/

Labelled up (191):
AARS1, ACBD3, ADAR, AGPS, AGR2, ALDH18A1, ALDH1L2, ALPL, AP2A2, APEX1, ARHGAP1, ARPC1B, ATXN10, BPNT1, CAD, CARS1, CCDC47, CD38, CKAP5, CLINT1, CNPY2, COLGALT1, COPA, COPB1, COPB2,
COPE, COPG1, COTL1, CRTAP, DGKA, DNAJB11, DNAJC3, EFTUD2, EHD1, EIF2AK2, EIF2S2, EIF3L, EML4, EPB41L3, ERAP1, EVL, FAP, FBL, FBLIM1, FERMT3, FKBP10, FKBP11, GALNT2, GART, GCN1,
GFPT1, GLG1, GMPPB, GOLGA3, GOLGB1, HCFC1, HCLS1, HDLBP, HNRNPUL1, HP1BP3, HYOU1, IGF2R, IKBIP, IQGAP2, ITGA3, KIAA1217, KLC1, LAMC2, LAMTOR3, LGALS3BP, LMAN1, LMAN2, LRRC59, LSP1, LTBP2,
M6PR, MACF1, MANF, MAT2B, MNDA, MOGS, MRC2, MTDH, MUC5B, MX1, MX2, MXRA7, MYDGF, MYH10, MYO1B, MYO1G, MYOF, MZB1, NOP58, NPC2, NPLOC4, NUCB2, OAS2, OAT, P3H1,
P4HA1, PACSIN2, PAK2, PALLD, PARP1, PDIA5, PECAM1, PFDN2, PLOD1, PLSCR1, PNPT1, PPIL1, PPP1R12A, PPP1R18, PRDX4, PRKDC, PRPF8, PSMB9, PTK7, PTPN1, PTPN6, PTPRC, PTPRF, PYCR1, PYHIN1,
RAB35, RAD50, RCC1, RCN3, RECQL, RFTN1, RPL4, RPL5, RPS27, S100A13, SCAMP1, SCAMP3, SDCBP, SDF2L1, SEC11C, SEC13, SEC16A, SEC23A, SEC23B, SEC23IP, SEC24C, SEC24D, SEPTIN6, SERPINB9, SF3B1,
SF3B3, SMC1A, SMC3, SNRNP200, SNX2, SPCS1, SQOR, SRP72, SRPRA, SRRT, SRSF1, SRSF9, STAB1, STAT1, STIM1, STT3A, STXBP2, SUMF2, SURF4, SWAP70, TAP2, TARS1, TFG, THBS2, THYN1,
TJP1, TM9SF2, TM9SF3, TM9SF4, TMEM165, TNC, TPP2, TPR, TXNDC5, UBE2I, UGGT1, UNC45A, UPF1, VCAN, VPS35, XPO1

Gene set: PMC8903575-12014 2022 9341 MOESM3 ESM.xlsx-OSCC Tissue Up Regulated 0 01-Additional File 3 Table S2
Study: PMC8903575
